Factor: THAP11 (THAP domain containing 11) (part 1 of 5)
Species: Homo sapiens
Database: GTRD 20.06
Method: at least one ChIP-seq meta-cluster of the factor in the promoter, -1000 to +100 bp from the transcription start site

Bound genes (12830):
DELE1, ENSG00000236816, BLOC1S3, ASGR2, MRPL42, RAB11B-AS1, ZDHHC18, ENSG00000279877, NSMCE2, TAGAP-AS1, COG5, GLMN, LY6S-AS1, PHF23, AC109322.1, SRXN1, THUMPD3-AS1, MIR34AHG, FHL3, ZNF540, AL139035.1, NKAP, FHIP2A, PDE4D-AS1, ENSG00000250222,
AC024575.1, ENSG00000204060, SEC61B, AC011815.1, DDX11-AS1, CHEK2, GSTA4, CATSPERD, PIP4K2C, RND3, HIST1H3B, ENSG00000256925, MEN1, LINC03015, LITATS1, SLC66A3, CTDSP1, PKLR, FDPS, GCNT2, CST5, S100A11, ACSM3, NT5C3A, SOWAHD,
CCT6B, ENSG00000237166, CISD1, AC243585.2, COMMD5, ZNF813, DHODH, TNS2, ENSG00000248101, RPL32P3, NRP1, MTRF1L, CCDC167, SLC1A5, AC005041.3, PBDC1, OCEL1, NACA, CHMP4C, SPATA1, RSL24D1, AC008735.2, ITGB4, POT1, HTD2,
MT-TF, TENT4B, SLC29A1, PLPBP, GTF2F2, MOCS1, GFM1, MAT2B, BMF, ENSG00000228175, CHERP, ENSG00000230641, MYPOP, AL121906.1, TRNT1, GRHPR, CERCAM, AL596094.1, PUM2, NUDT16-DT, THOP1, ZC3H4, ENSG00000259088, AC116025.2, AC011445.2,
DTX2, TUFT1, CENPBD1P, NCOA7, RIOK1, PKIA, SNORD84, TEX30, KATNBL1, AMPD2, ENSG00000226580, FBXO44, STOML1, NUP62CL, ENSG00000271099, GUCD1, ARSK, SLC39A4, ZNF83, GSTCD, SEC24A, ZC3H11D, FGL1, GDE1, APBB1,
LOC124900291, SGK3, BST2, AC005486.1, ARFGEF1, SUPT6H, ACAA1, NFE2L3, UPF3B, PHKA2, SAXO2, LINC01275, ENTPD1-AS1, TRMT5, SMAD5, ENSG00000244513, PCSK7, ENSG00000250622, GTF2A1, COP1, CUL4A, ENSG00000230400, ENSG00000279433, LYSMD4, RMDN1,
STIL, RPS6KA3, SLC12A4, ZNG1B, WWOX, OAS3, ASB6, TPD52, CCDC86P2, TUBGCP3, BSDC1, SH3YL1, EXT2, RALGAPA2, MRI1, ENSG00000204709, BRD1, ZMYM3, RBM33, CKS2, CRIP2, FMNL3, PPP2R5E, TMEM143, ENSG00000280400,
SDHAP2, NOP14, ROBO3, DCPH1, CALR, PLEKHA3, SLC7A7, AL133396.2, XXYLT1, SATB2, RNU6-599P, CASTOR3P, MAB21L3, SLC9A8, PTOV1, PDK3, DARS2, SFXN3, AEBP2, TRADD, DUSP16, SFSWAP, AC090115.1, VWA8, LRIG2-DT,
RPS6, ZFP69B, DRC4, PMPCA, NRGN, TRAV13-2, FN1, EP400P1, ZBTB38, KLHL11, SH2D7, DNASE1, MAP3K7, NOXO1, CWC25, PHYH, ENSG00000272086, NUDT7, PFKFB4, ENSG00000280040, GTPBP1, KLF11, GALNT4, SERPINH1, CMBL,
CFAP57, TTC33, H3C9P, MZF1, CTF1, DNMT3A, GLB1L, ENSG00000253047, POLA1, WDR87, TRDMT1, IFT74-AS1, RPS26, NTHL1, ERI1, NEK4, ZNF697, MT-TY, RPS25, ENSG00000124593, CEP89, CRLS1, CNTNAP5, NANOS1, HJV,
SP140L, PDE7A, POLR2M, ENSG00000223745, F8, AC004156.1, GNE, ENSG00000259130, SGO2, PGS1, ENSG00000224988, CNIH3, PARP10, RPS6KA4, TMOD2, SNF8, CTNNB1, PITPNM3, FOSL1, CRIPT, MYL12A, ASB15-AS1, AC025165.4, DNAJC3, HSDL1,
MIR5093, NEK2-DT, TMPRSS9, NHSL1, LINC03011, SKA2, IFT52, CDCA8, ENSG00000269590, TMEM200A, PPP3R1, STYX, NHLRC3, ARPC5, SERINC1, CCDC34, SLC30A9, ENSG00000276805, PAPOLA, APTR, LHPP, RPL34, UBE2G1, AC005332.4, AL627171.1,
C19orf48P, AC008438.2, SUZ12, SRD5A3-AS1, ZMYND8, MFAP2, TMEM209, RIOX1, AL138762.1, AVL9, GMPS, HNRNPH3, ZNF747-DT, GCNT1, ABCA7, PLOD3, AC020978.4, NICN1, ZNF843, PER3, DANCR, PPM1A, AC073263.2, WIPF2, TMEM25,
ARL10, PPP2R3B, ADPGK, AGK-DT, BZW1-AS1, SAMD8, ENSG00000270136, NFKBIA, CDNF, ISCA1, NSMF, NTAQ1, SACK1H, ALAS1, ENSG00000272104, C22orf23, CTU2, YIF1A, FBXO2, H4C2, IMPDH1, PDXK, TMEM50A, AP001107.3, KIF15,
PPP1R9B, EME2, TAF1C, ACLY, UBE4A, AASDH, ZNF625, CPEB2-DT, EEF2, NFATC3, WDR25, ENSG00000139323, EEF1B2, HPS4, XPNPEP3, DHX38, LRRC45, MPV17L2, DMAP1, ENSG00000232504, SLC8B1, ERMP1, SRM, ZNF112, SYT11,
CFL1P1, ZFP36, NCBP2, ENSG00000258457, DNAJC19, H3C12, KLF13, SCAMP1, ARL5A, C19orf25, TMPRSS6, APOOL, AL358933.1, LCA5L, ENSG00000144785, ARHGEF2, OARD1, DCAKD, ZNF174, CHTF18, ATXN7L2, IWS1, ENSG00000267228, CLDN1, LINC02259,
DDA1, KHNYN, HTT, RNU1-2, IDNK, DGCR8, MYEF2, SLC48A1, REPIN1, SH3BGRL2, ATXN1L, TPTE2-AS1, GRWD1, SERINC5, HSD17B1-AS1, THBS4-AS1, LIN54, AP000347.2, NFX1, C2orf68, MTREX, ENSG00000259235, IDE, AC138393.3, ENSG00000273084,
POLR1E, RPL23AP7, HOXA5, ZNF384, AC009093.4, MRPS18B, RPF2, DRC2, LINC00339, MAP3K6, WDR35-DT, IER3IP1, ENSG00000227036, LPIN1, SPACA5, MIS18BP1, ENSG00000229715, KDM4D, SET, AHI1, CAPZA1, DST, TTC1, METTL25B, PUS3,
IGLV4-69, PPIG, EDRF1, ENSG00000267174, LINC02408, ARK2C, EP300, RCOR1, GSDMA, PPP1CB, XKR4-AS1, KRT7, NOC2L, AP001972.4, ACTR3, GTF3C2-AS2, PDGFC, PLEKHG5, GALT, FARS2, ENC1, EHD1, RGS9BP, ENSG00000263620, NGLY1,
OGFR-AS1, KPNA4, TMEM67, KIF12, CYP20A1, IFI6, NSG2, KCNS2, PELATON, NPPB, ENSG00000259579, TTC21B, AC022511.1, ENSG00000179362, TTLL4, RPS19, FAM162A, DNAJC7, JARID2, ENSG00000267624, MIF4GD-DT, HISLA, NSMCE3, HNRNPAB, LONP2,
PRXL2A, RNU1-6P, ARPC1A, BIRC2, AC104985.2, ZNF235, ELN-AS1, NR3C1, RPL26, ARFGEF2, LINC01322, ENSG00000279063, LSM1, SLC35D1, SLC14A2, ETNK2, CTBS, ENSG00000254860, KGD4, TSSC4, AC074286.1, MRPL36, AP001160.2, CHD4, PSMC2,
LINC-PINT, ALDH7A1, ENSG00000246889, DNAJB1, CCDC149, RCC2, DNLZ, ENSG00000233937, SLC2A11, CLTCL1, ZNF781, LOC127814295, EEF1E1, CEP290, COQ8A, EDC3, C18orf54, RNF220, DNPEP-AS1, ENSG00000257355, CDPF1, SLC3A2, NPEPPS, PSMD7, TCEA3,
ELMOD2, RAD51D, TTLL12, MED12L, FBXO48, FAM107B, JUNB, RPL13P5, MIGA1, INPP5B, HAT1, ENSG00000259424, ENSG00000228265, GSTO1, SNIP1, DTD2, ZNF169, SLC50A1, ZNF626, SDHAP4, TEX22, IGHMBP2, AL135905.1, LOC124900372, DUS4L,
ESPN, ZNF285, NCOA2, EFCAB10, RPS20, VASP, GPHRA, FAM228A, PEDS1-UBE2V1, AC078850.2, GLTPD2, ALDH3A2, SCNN1G, ENSG00000248993, ATP6V1D, ENSG00000224579, MIR548AL, NSL1, C9orf43, LRGUK, ENSG00000267314, ZNF644, SCAND1, ALKBH5, SIRT7,
COA8, GEMIN5, SSC4D, TAP2, TMEM65, TPRKB, C1GALT1C1L, SOAT2, BRD10, ECHDC1, MEX3C, EID2, ARHGAP33, GPI, LYSMD1, PDGFB, NEMP2-DT, AL020997.2, FASTK, POLE2, AC013394.1, ZNF350, MIR4638, UBA5, MIEF1,
CLP1, SLC10A3, CCNB1, BAHCC1, SIK2, TM4SF5, NCKIPSD, ZNF276, ZNF721, NMRAL1, MEGF8, ZNF93, EIF1B, UNC13B, HPS1, CFAP91, MIS18A, LOC101928053, ENSG00000224505, IGDCC4, LRRC37A3, FBXO34-AS1, AP005329.3, CNIH4, ACSS3,
ENSG00000254610, MAPKAPK5, APBA3, ABCF1, PCIF1, CFLAR, PRANCR, AC114956.1, IGF2BP2, UGGT1, BRWD3, CDC42BPB, AL357314.1, ILF3, UBE2V1, UBXN8, ISLR2, ENSG00000228791, ICE1, NUPR1, MMADHC, ARHGAP11B-DT, MICOS10-DT, ELK3, DBF4,
VPS9D1, RN7SL1, IQCH, ENSG00000257052, ST3GAL2, MVK, CHORDC1, SLC41A3, LINC01124, RAD9B, SPTBN4, TIMM44, DDHD1, SLC17A2, GINS4, URB1, ENSG00000283411, ENSG00000245059, ENSG00000225138, EIF4E3, ENSG00000268133, PARP12, MINDY2, NDUFA6, MTERF4,
SLU7, MIS12, HMBOX1, SAFB, DHX33, GTF2IP4, TENT2, ENSG00000223797, LRP11, HBP1, AC005609.4, DSTYK, KLC2, AC125494.1, KBTBD2, PCCB, PLPP6, CCDC88C, GNB2, COG8, DCAF4, ENSG00000267552, ATXN7L3B, ENSG00000259738, ZNF175,
GLRA1, SEPHS1, ASB13, AC104695.4, HARS2, CRYZL2P, TPRG1L, AXDND1, NCBP1, METTL13, RRP12, HMOX2, RNU6-563P, CFAP68, SPATA4, DFFA, ZNF823, KCTD9, VPS39, F2, ZNF641, HSPD1, MTSS1, EDF1, CCDC144A,
SETBP1-DT, CLASP2, METTL2A, NAMPT, NAGK, MIR4500HG, ENSG00000281641, MYL5, STAMBP, PSME1, ALKBH7, ENSG00000260519, ZFP62, NAT2, AC068389.2, GLOD4, ENSG00000250910, CATSPER2P1, ITPKA, CAMKMT, AP002761.2, TMEM181, LMTK2, CEP76, ANKRD23,
ATAD3A, ADAM28, AC106052.1, AC104187.1, SHARPIN, CDC42, SECISBP2L, GRPEL2, PPM1K-DT, TESMIN, ZNF699, HTRA2, G6PD, PIGL, BCKDHB, MAD2L1, KAT6A, TMTC2, APOF, OXLD1, PLEKHB2, ZNF500, CTSB, PSAP, IGBP1,
ENSG00000250264, IRF1, ANP32A, BRAF, CCT3, LOC124904613, SENP8, NEMF, RXYLT1, WDR38, IBTK, ENSG00000279641, XPO5, NFKBID, ALS2, MT-CYB, DLEU2, GMCL1, ADIPOR2, PIM1, SQSTM1, LCMT1-AS1, KCTD10, PAK2, BLOC1S5-TXNDC5,
TECR, COXFA4L2, BANP, AC016738.1, RBM14, HTT-AS, ENSG00000280987, CEP97, ABRAXAS1, AC246785.3, MMP17, RBBP5, BMS1P4-AGAP5, ENSG00000260093, PCTP, VMAC, PINX1, SHCBP1, MIR4757, SLC25A16, ENSG00000282527, ESPL1, ODAD1, IER5L, TNKS2-DT,
FBXO7, PRAME, DAGLB, SNHG8, PRDM5, TMEM192, ATL2, MIR4525, ENSG00000154874, LRRC28, RIPK1, ATP5MJ, H3P3, FMR1, SENP6, OSBP2, SRP14, ENSG00000254779, HSPA4, AC016257.1, AGAP3, RAD9A, ZNF841, ENSG00000249494, SLC38A10,
PKIG, SERTAD1, RAB3GAP2, BOLA1, NOL9, SMO, DOCK7, ANGEL2, AC025287.2, IMPA1, NUP160, SIAE, ENSG00000145979, KARS1, TBL1XR1, ENSG00000255136, MRPL22, MICOS10, CYP3A43, TACC3, BRD8, MT-ND4L, PDK2, MADD, POLR2J3-UPK3BL2,
XRCC3, ADAM15, EIF3E, RNVU1-19, WDR89, MASP2, EPN1, TXNDC9, DCLRE1A, MTHFSD, TMEM267, PEPD, USP28, RAI14, HMG20A, C1GALT1, H1-4, CCDC186, MYCBP, DHCR7, MIR4515, SUGP1, CALM3, SRI, MARS1,
OGT, KCTD2, CTNNAL1, ECI1, ENSG00000280744, DICER1, ZSCAN16-AS1, MLKL, CDCA3, COMTD1, TP53, SOX9, BRCC3, TRMT10A, NSUN3, TCEANC, SYNJ2BP-COX16, LINC00589, ZNF611, CDK2AP1, MARS2, SAV1, RCE1, SYP, ENSG00000272162,
SERPINA11, PPP1R42, C2orf92, JTB, FECH, ENDOG, ZNF574, RBM45, AAMDC, TBXAS1, SAMD14, AC087388.1, CSTPP1, ENSG00000152926, ENSG00000283635, BORA, BSG, AF111167.1, LINC00662, INTS12, RAB34, ENSG00000260483, CAMSAP3, ENSG00000111671, SLC34A1,
AC080013.5, MAP2K1, FBXL6, ZFP14, CCDC63, C1RL, ENSG00000261067, ENSG00000261202, ABAT, SHH, ENSG00000277755, AL359182.1, C17orf100, ARMH3, TLN1, SYAP1, DNAJC4, PPP4R3B-DT, TRUB2, ST3GAL5, PIH1D2, COX7A2, ARHGAP4, PCED1A, AC016027.1,
NUBP1, YBX3, ITGAL, DSP-AS1, MT-ATP6, WBP4, FAM86B3P, CDKN1B, AC018761.2, ENSG00000279711, TNK2, ECE1, RNF114, GHITM, MAP4K3, IGSF9, ALG12, NRXN2, SEC11C, DAPK3, ABHD17B, VTN, MYO15A, CSPP1, ENSG00000269473,
VTRNA1-2, IRS1, AC012485.1, NR2F6, AL121988.1, SH2B3, TUBA4A, TMEM263, SLC11A2, LRRC8C, ENSG00000261427, NYAP1, SON, GLA, ABCG5, NTMT1, ZC3H12C, SNX16, AC064807.3, RCC1, ENOX2, ADRA2C, AC118553.1, ENSG00000255432, BCL7C,
MRPS18C, SPATA2, SSB, PRAME-AS, BABAM1, MYO9B, IGFLR1, TTC17, GTF3C3, PDIA4, MTHFD1, KPNA7, ENSG00000230555, RPS23, MIR3190, NPC1, FARSA, TMEM126A, RSBN1, ZNF593, ARL6IP1, KDELR2, MRPS30-DT, PSMG3, MPRIP,
USP2-AS1, AC124057.1, LNP1, PRRT1B, ATF2, ADGRG3, TBC1D25, FSAF1, ENSG00000280440, TRGV1, KIAA1958, LIX1L-AS1, SYNCRIP, FMC1, ENSG00000233098, ACTG1P25, TRIM13, ZNF420, SMARCA1, AL160408.2, EXTL3, B3GALT6, ENSG00000259080, GCC1, CBL,
UNC79, HM13-IT1, ENSG00000255182, HIBCH, LANCL2, TSC22D2, FRMD6-AS1, CUL3, ENSG00000283196, RNU6-1236P, GTSE1-DT, TBC1D10B, SMU1, NKX2-1, SPTLC2, C6orf120, ADAM17, PLEKHB1, JMJD4, ENKUR, LINC02609, ANKRD12, AC091212.1, TEX2, BDP1,
ENSG00000262099, PDZD8, KCTD11, MYBL1, U47924.2, GORAB, MTMR9, PIGK, UBR1, OSBPL8, QSOX2, ZNF416, SH3BP2, STAG3, FSIP2, VPS52, ZNF624, TCEA1, HEXA-AS1, NELFB, PIK3R1, POLH, ENSG00000229143, CDH13-AS2, PRMT5-DT,
TAMM41, AC254629.1, ENSG00000266929, ACADVL, CNTN2, ARHGEF9, WHRN, YWHAE, CDK12, ABCE1, CYGB, SCAMP5, ZGPAT, EXTL1, ELP6, E2F4, PRPF39-DT, CHMP4B, ATXN3, GRK6, ENSG00000257379, SMARCD1, NR6A1, CCDC83, FN3K,
CRK, AC092119.3, ATM, LSM14A, STK11, NR2F1-AS1, EMC3, COL27A1, DCP2, PANK3, LINC00261, TRIM27, USF3, MYL6, AL451085.1, MGAT4B, NDUFV1, SENP7, SLC12A2, SEMA3B, DNAAF8, SLC25A19, THEM6, FANCD2, PDZRN3,
LIAS, EMSY-DT, B4GALT7, PPIE, TUT4, PPM1D, ENSG00000227959, PPA2, GPRC5B, RMRP, NECAB3, ZNF470-DT, CHMP2B, ELL3, HOXC10, NEK2, KIN, HERC1, STX16, FMNL1, SPCS2, JMJD6, NPL, MAZ, CCAR2,
ZNF853, NFKBIB, CHMP6, ENSG00000264300, HACD2, LAMB2, SLC2A8, CCL15, CCHCR1, CD8A, TRAPPC2B, RC3H1-DT, XPO7, ARL6IP5, ZFAS1, E2F1, ZNF14, OPA1, KIF1B, MAPKAPK5-AS1, ABCA3, INTS15, SAT2, PPP1R21, ASH1L,
SMIM5, PTGES3L, USP2, SDCBP2-AS1, PLXNB3, SLC25A43, DNAJC11, NCBP2L, SLC39A3, RRAGA, ACO1, NHLRC2, BCCIP, BRD3, S100A2, ATF4, MIS18A-AS1, PEX5L, TMEM183A, BAD, PRRC2C, NUDT3, ENSG00000260774, SRP9, MEGF9,
ATF3, GLIS3, HSD17B3-AS1, AC126696.1, CDCA7, UNKL-AS1, AL161937.1, VGF, SLC6A6, SFXN1, ATP9B, ZNF32, LINC01140, ENSG00000283627, ENGASE, MPHOSPH10, DNAJC17, RALGAPB, CNTNAP2, AOPEP, LDLR, CINP, RTKN, TRIQK, LINC00466,
ZNF514, BTBD19, PRR14L, ST7L, RPH3A, ENSG00000228293, DNM1L, ODF2, TAB3, LUZP1, RNU6-1299P, ENSG00000267144, SNRPF-DT, RAB30-DT, ZNF736, NOX5, RTF2, FOXK1, SERTAD2, TLCD3B, ENSG00000252192, CANX, CENPB, TMEM201, KRI1,
METTL15, ICMT, CCDC25, PLEKHM2, ARHGAP29, ENSG00000225650, CDYL-AS1, PSMD12, CEP55, UNC45A, MARCHF6, GLRX2, BLMH, EIF2B1, FAM120B, HAUS2, CLDN7, VPS26B, TMEM169, NAT1, AC010632.1, TRAK1, AL158835.2, ENSG00000276302, RPRD1B,
EXOC5, LINC02068, ARMH4, CEP170, TMEM178B, ABHD12, AC084018.1, SNRNP40, CHRNE, SPICE1, CYKILR, GEMIN2, AC114401.1, YWHAG, CCNDBP1, APBB3, LINC01128, LIMK2, NOL6, DCXR, AC084871.1, RFWD3, ENSG00000248092, HK2, VPS13B-DT,
HADH, OR7E14P, USP22, MLLT1, LIN7B, CCT6P1, TESC, RN7SL521P, MT-TT, ALYREF, ACOT9, SNORA21, FLJ30679, MARCHF10, PDE4D, GPX1, ENSG00000255401, ENSG00000237945, WDR5, DLGAP5, VPS28, SBF1, SLC31A1, IRF3, AC134043.2,
SUMO1, ENSG00000165121, SERPINE1, ATP5MC3, SLC39A11, ORMDL3, PLEKHJ1, COMMD3, YIPF1, TRAK2, ULK1, ZNF518A, DDC, FNIP2, IKBKG, UBAC1, HSF2, ELMOD3, NUP153, GNA12, ENSG00000242198, AL449266.1, AL031665.2, SLC68A1, ENSG00000262691,
RPN2, AC002128.2, EZH2, ASL, FOXP4-AS1, CFAP298, XRRA1, NMNAT1, KIF13B, KIF18B, EVI5, ESYT2, REG4, CCDC183, KLHL18, PRDX6, TACO1, EIF4H, ZNF92, LLPH-DT, METTL2B, HMX2, POU2F2, CLPTM1L, ARHGEF11,
MTX3, UNC119, RNA5SP259, C3orf80, NMRK1, RUSC1, FHIP1A-DT, HAPLN1, TMEM216, ENSG00000253882, LLGL1, OSBPL6, PRKAB2, ZFTRAF1, HAAO, PIAS3, ENSG00000279114, ZNF260, ENSG00000224277, CCR1, ENSG00000274259, KCNH1, TOP3A, UQCC5, ENSG00000245910,
OTX1, PUSL1, ENSG00000283563, SMCHD1, RINT1, TEAD2, NFYB, DNAJB5-DT, ADRA1D, COX15, AC010913.1, MAP3K11, FANCI, ZNF326, AL049780.2, TDG, GGT7, ENSG00000248740, RBM41, ENSG00000175170, SBNO1-AS1, AL157400.3, SF3A1, FBXW9, SLC25A3,
TSTD2, CDK5RAP2, ENSG00000226803, LNCATV, INSIG2, MCM3AP-AS1, TOB1-AS1, TNNT1, ZNF582-DT, DERL1, EAF2, RAB11FIP5, TXNRD2, OMA1, MRPL54, C19orf38, SNORD59A, SETD2, TPX2, ABHD11, ENSG00000224647, GFI1B, LATS2, IL34, AC009403.2,
SOCS6, LOC105370532, RAB31, CEBPA-DT, UGT2B10, MIR320A, SLC39A14, MALT1, ENSG00000239944, PSMA2, GMPPA, ENSG00000203546, C2CD4A, PPP5D1P, GGPS1, TBP, ETF1, TMEM234, PES1, AC117394.2, IPO7, USP10, ARFIP2, RTN3, ELP4,
ENSG00000233825, ADH5, SDHAP1, LOC100128362, ENSG00000272752, PPFIA1, SLC51B, COQ5, TMCC2, OSTC, ZNHIT2, RTEL1, DPM3, RNF4, SKIC2, DIPK1A, ENSG00000259467, RPL37A-DT, DTX3L, MIOS, ANKHD1-DT, ARHGAP19-SLIT1, ENSG00000231770, HOOK2, USP6NL,
AC011450.1, MPHOSPH9, MKRN1, INPPL1, CAMSAP1, B3GALT9, ISM1, GTF3C2, ZNF395, WDR59, SMARCD2, TMEM68, CHTOP, AL391262.1, AC022098.4, DNAAF19, CES3, FEN1, ACOT7, CHLSN, PRKAG1, MT-TK, DGAT1, HMSD, ENSG00000235010,
SLC25A6, SNORD101, TRAF6, SPAG7, ABCA10, LIMS1, BAZ1A-AS1, TTR, ZNG1E, NOC4L, NRIP3, CYP24A1, MUS81, SHISA5, PSMD6, RNU6-883P, UBXN2A, RNU6-2, ASPDH, BAMBI, ENSG00000280734, PSMC5, CP, MAFG, ARPC2,
MRPS23, STX3, GAK, BROX, EPB41, SSH3, MED21, TMEM80, DDX54, STAT2, DHRS3, ALMS1P1, HYPK, WDHD1, RPL17-C18orf32, ENSG00000245322, FAM157A, SMS, FOXQ1, BCAT2, RND2, MVD, ITFG2-AS1, GTF2A1-AS1, TMOD3,
SBNO2, FNDC3A, TMEM232, APEX1, SLC35B1, VPS4B, ENSG00000255672, MCF2L, TMEM39A, CHAF1A, SPATS2, NUCB2, DBT, LOC101929698, PDS5B, AC114803.1, BOLA3-DT, BAZ2A, NDUFA3, ABHD5, MIR378D2HG, AL512288.1, GUSBP11, ORMDL1, DPY30,
LTA4H, PGLS, AC231533.1, ZKSCAN3, EXTL2, VEZT, NLRX1, LRP3, HSD17B10, HMGXB3, TIGAR, ABHD10, RBM12, CCDC102B, MAN2C1, GAS5, OXNAD1, KRT18, PSMB1, DHX57, SFI1, ATP1A1, COX11, CBFA2T2, TGS1,
CTIF, SLC12A7, AC008763.1, RNVU1-28, LOC124901405, ENSG00000115239, AP001922.6, AC007405.3, POLR2E, DUSP18, KDF1, ZNF84, IRAG1-AS1, LACTB2-AS1, AP001437.1, KIAA1671, DET1, C14orf119, COX20, C12orf57, SPAG1, KIDINS220, NID1, LOC105372295, ZNF572,
ADAMTS7P4, TULP3, ZNF597, H3C13, CDH24, NFIC, KCNC3, SIDT2, CEP350, ENSG00000280161, ELP1, TBCC, RNA5SP155, ANG, EIF2D, RNASE2, NBPF12, PSTPIP1, TRMT11, ENSG00000267852, MCC, CIP2A, OTUD3, MSANTD2-AS1, VMA21,
RBM33-DT, DDIT4-AS1, ARID2, BMPR2, SMAD1, ENSG00000261514, HNRNPUL2, GADD45GIP1, ZNF33A, UAP1, ARC, KLF6, KIAA0753, C21orf91, NAA10, ENTPD3-AS1, SHB, ZNF221, IL5, POLR2H, TGFBI, MED15P9, RRP8, KIAA1586, MIPEP,
ACSL5, CNTROB, AC002511.1, ENSG00000272663, ZNF879, DHTKD1, ENSG00000255054, TTPAL, LOC101927572, ACTN4, ZNF407-AS1, MTCP1, UBE2R2, ENSG00000259522, KATNA1, INIP, AC007029.1, AC016773.1, ENSG00000280187, CCNG2, ZKSCAN2-DT, RBBP6, PIM3, FLRT3, SH3BGRL3,
MACROH2A1, CBLL1-AS1, CCDC159, ZFPM1, ENSG00000270761, LOC105369167, KIFC3, KIF16B, CHD2, HOMER1, NDUFC2-KCTD14, LINC00896, ICAM5, COX6B1, CHFR, CLASRP, ZW10, GOLGA4, RPS24, ADPRM, SRP72P2, ZNF691, MAPDA, NPHP1, MED29,
MRPL1, SMCO4, TMEM116, ENSG00000119812, ARFGAP3, AP003306.1, WWC2-AS2, ENSG00000233797, NFKB2, ACTR8, OSBPL11, MYLK, KIAA0825, OSBP, ERICH6, DCTN1, ZNF621, FICD, MIR638, SPTB, NDUFAF3, ZNF383, TIMM22, DNAL4, FAM174C,
RAB10, TRMT10B, TRIM36, FBXO45, ZHX3, KDM3B, CFAP263, POP7, CDK5, ENSG00000267599, LOC100505985, LSM4, ENSG00000261220, RASSF5, ENSG00000259867, ERLN, ZBED11, SCAMP3, PCGF3, ENSG00000265758, TMEM63A, ENSG00000262660, B3GALNT2, AC008592.2, CCNG1,
DSE, AC004771.4, STUB1-DT, ENSG00000280277, FRG1JP, PPP2CA, NCAPH, ENSG00000159239, RABGAP1L-DT, HADHA, BZW2, S100A14, MBD1, PDXP-DT, AL512604.3, GRAMD1C, PAX6, ZNF284, ENSG00000258674, SNAP29, KDM8, SNORD43, ZNF526, SBNO1, NR2C2,
ZNHIT3, RAB3GAP1, DNAJC8, LLPH, PPM1H, AC093152.1, ENSG00000251164, ALG11, POGLUT1, YIPF6, FLVCR1-DT, ENOSF1, OTUD7B, ENSG00000271495, LPIN2, LOC124904642, CERS6, NMT1, CACNB3, AC005972.1, AC006449.6, PPP1R15B, POLE4, TIPARP, TLX2,
CEBPZ, ENSG00000282804, IZUMO1, USP30, ARMH1, ITSN1, ZNF324, STXBP4, NAGLU, SCARNA2, MT-ATP8, LIN28B-AS1, ADGRA3, DDI2, AP5S1, LRMDA, YPEL2, RPS9, CLIC1, TMEM217, ARFIP1, INO80, TOLLIP-DT, PTGES2-DT, ABHD17A,
ATL1, SLCO2B1, GTF2H4, ATP6V1G2-DDX39B, ENSG00000280046, TMEM268, DPP9, CFAP99, ENSG00000231840, AL359711.2, MRPS25, SELENOI, AC133919.2, EMG1, ALG2, LINC02985, GGCT, SNORD42B, AP000769.2, FXYD6, POFUT4, GOT1, MEPCE, HELB, SYN1,
INKA2, LINC02532, ATIC, TPST1, GDPD5, EXOC3, WDR81, ALDH4A1, PREX1, LGI4, ZNF207, CCDC18, NT5C, BCLAF1, RNASEH2C, ESCO1, ENSG00000237799, ENSG00000250299, FPGS, HSPA5-DT, RBM8A, ELOVL2-AS1, RNU2-17P, SORD, ENSG00000271991,
GPS1, PLEKHF2, GSK3B, RGMB, GDAP2, LARP7, STK36, HSF4, RN7SL444P, CDHR3, ANKRD27, AC103591.3, TLDC2, RAP2C-AS1, CIRBP, FMNL2, ENSG00000282206, PRICKLE3, PLSCR4, FSIP1, ATP13A2, PRAG1, ABCD3, RPS7, ENSG00000257878,
FBH1, XAB2, GSTM4, AFG1L, NOP56, INO80C, LINC02458, NEK8, KANSL1L, TIMP3, KIF5C, MYH3, TAF4, MIGA2, CHD9, ARF1, SHOC1, ZMAT1, R3HDML-AS1, CZIB, WDR36, AP4S1, GPT2, LACC1, HHEX,
ENSG00000271616, QTRT2, PRPF39, C11orf58, PIPOX, SRARP, MARK4, AMER3, TFR2, EIF4E2, SCLT1, ENSG00000251583, ITGA7, SIL1, ENSG00000166984, USP54, ENSG00000255139, ENSG00000278953, KCNB1, ZXDC, TXLNGY, ENSG00000223734, TSACC, PGAM5, ENSG00000260537,
CUL4B, C11orf24, CCT7, PITPNB, GBA1LP, ZNF394, SPECC1L-ADORA2A, SECISBP2, FTO, DBNDD1, MYO15B, ISCU, ACTN2, DENND1C, ISG20, MECP2, CDK3, OSTF1, CEP83-DT, NSD2, ENSG00000260404, GNAL, KLK2, MCAT, TTC5,
MRNIP-DT, CAPN12, CBR4, LYPLA2, ALG5, CNEP1R1, ZNF639, PIN1, TSPAN1, XNDC1N, MTMR10, ENSG00000197943, CCNK, GTF2H2C, KRTDAP, ENSG00000253477, NEK3, UBE2B, PCAT7, CCDC117, AC012313.7, ZNF517, GGACT, LMBR1, POMT2,
TSHZ1, STRN4, ALG10B, TLK2, CDIP1, RARB, SNX5, FAM193A, LINC03050, KCNH4, NDUFAF6, NUDT18, EWSAT1, ZNF839, UFSP2, ZNF34, PTPN1, ENSG00000247844, COA6-AS1, MRPL53, MKLN1, ENSG00000260274, TMEM87A, FGA, HMGCL,
ALKBH6, BCAR3, AC128687.2, TOX3, C3, WIPI2, MOGAT3, TM2D1, ZFP41, PXK, BRI3BP, PNN, RFFL, DOK7, SLC22A11, RNF227, PTAFR, TIPRL, MIA2-AS1, RABGAP1L, ENSG00000274086, LINC01767, SNX12, ENSG00000228350, PLK1,
Z99774.1, TADA1, VDAC2, SZRD1, KRABD4, TLK1, CBX2, UBE2I-AS1, ADGRL1-AS1, GRID2, AMDHD2, CCT4, PLBD2, ZNF212, ENSG00000261147, BCAS3, H4C8, ATP4A, ENSG00000212978, C1orf122, HDAC10, UVSSA, DNPEP, MT-TI, PPP3CA,
KCTD16, USP9X, P4HB, ZNF549, ENSG00000272172, CIDEC, NT5DC2, ENSG00000238058, AC004908.2, COMMD9, PDIA6, SOCS3-DT, VLDLR, CORO7, PARPBP, ZSCAN30, RALBP1, ARHGAP19, ENSG00000238150, MED27, CSHL1, ACTR10, ADGRA3P1, KIFC1, FAM76B,
ENSG00000236021, COA6, RAF1, ZFAND6, ENSG00000254732, RBP4, MYL12B, CHST8, SEZ6, AC073957.1, IER5, ZNF596, PAPOLG, HINT2, GVQW3, LRP4, ZBTB5, ENSG00000230866, RAB11FIP3, ENSG00000228201, GSS, SYNPR, MCEE, RNF25, SELENOH,
HDAC11-AS1, AL034428.1, TAF11, HSPB6, LOC124904411, AKT1, RNF167, AC020931.1, RN7SL688P, PI4K2B, PPP1R8, RBFOX2, PPP4R2, STK35, MORN1, MORC2, CASC2, NUCB1, AC012506.2, ZNF519, BRF1, ENSG00000279663, LOC124904890, NHERF1, OAZ2,
DHFR, VIP, DDX39B, EPM2A-DT, GNAI2, ENSG00000267477, NUP62, SMG8, CFDP1, GOLGA7, AK6, CIB2, DYRK1A, COIL, RAB27A, AC068724.1, PHF21A, ZNF302, ELOA-AS1, SNORD48, PNPT1, CLCN2, MOSPD2, BICDL1, TIMM23,
MED25, CRELD1, TMEM18, RBM22, MEIS2, NDFIP1, RNA5SP21, LOC124902769, ECH1, AL356488.2, DHX32, CDC37, SLC25A44, TYRO3, SDK2, MCTS1, ENSG00000263809, JUND, CYRIB, ALKBH3, GADD45G, LINC02275, CISTR, PSMC6, MPDU1,
SLC35F5, TRPC7, ENSG00000214826, ABCA1, MAPK14, SH3BP4, LINC02453, GPR137C, MIR5708, AC087289.2, SH2B2, MID1IP1, ANKRD34A, WDR93, ZNF442, DZIP3, TASOR, ACOT2, AC074044.1, FERMT3, NTAN1, ENSG00000260572, KIF2A, CARF, CDK1,
SREK1IP1, RHBDD2, SNAP23, REV1, GATAD2A, ENSG00000245750, UCHL5, MED28-DT, RHOBTB2-AS1, NDUFS7, TXNL4B, MEA1, ILF3-DT, HPCAL1, SELENOT, ENSG00000279257, OSR2, GK5, GRM2, DNAJC10, GUSBP1, ZNF18, ANKRD65, SLC4A5, PAN3,
AC091271.1, LEMD3, PRR7, TIGD7, RNU12, URGCP, AL360012.1, AC010198.1, ABCC6, CD2BP2, ADPRS, SARNP, C1orf159, TOMM40, GARNL3, AC233280.1, IMP4, ENSG00000261071, ZFC3H1, TRUB1, ENSG00000268107, CNNM2, AC091062.1, MT-TR, PARD6A,
NRM, RMI1, NAPB, C12orf60, BUD13, TLNRD1, BCAR1, CORO1B, TRBV14, NBPF11, BOLA3, MEF2A, SLC29A2, FOS, WDR7, ANKRD62, BPTF, LOC124904072, CSTF1, METTL3, DNAJA1, ENSG00000213160, SHANK2, NEMP2, TASP1,
ENSG00000271938, MIR4536-1, ENSG00000250678, ZBTB7B, MET, MPV17, TAX1BP1, FAM86B2, MCM8, MRPS35, ACTR3B, ITGA6, AL132711.1, DCTN3, DNMBP, VPS37C, ENSG00000240063, SNORD58B, IMMP1L, ERI3, ANKS6, CA5A, OXTR, LOC388282, AC092279.1,
USP38-DT, SNX15, AC004895.1, BCL9L, ENSG00000233509, ZNF74, PYGO2, G6PC3, WWC2, BBIP1, ETFBKMT, TIFA, MRPL20, RUFY4, LINC01511, RASIP1, ATP23, RPL21P43, LINC00365, PECR, CACNA2D4, CLPP, MAP4K3-DT, GRIN3B, MOB1A,
TMBIM6, GOT2, LINC01990, OXSR1, SGSM3, L3MBTL2, ZNF551, BTBD10, ATP6V1H, NEIL3, POGLUT2, FIZ1, RPS20P29, ZNF675, WDR4, TNFAIP8, CHMP4A, IFITM2, AL359878.1, LINC00667, PIGF, ENSG00000266969, DTWD2, PLEKHA4, AC114488.3,
SNAPC1, FGF14-IT1, CDK6, UXS1, TSPAN31, SF1, APOL6, AC008440.3, SH3GL1, SLC34A3, ENSG00000240790, NSMCE1, ZNF268, ZNF542P, ENSG00000268163, ECI2, ENSG00000259349, AC010319.5, BORCS7, RHBDF1, NIBAN2, HSPB9, AC022364.1, DYNC1H1, TOMM6,
DNAAF6, SMOX, ENSG00000272916, ENSG00000258677, CEP44, NDUFB9, SAP30, ZSCAN9, SPOCK2, KDELR1, MRPL49, ANKRD13C-DT, AC103952.1, VPS41, MBLAC1, TUSC2, MCM3, NDUFAF8, HDAC11, RPL5, DEPDC4, AP3B2, ATP6V0C, SLC4A8, DCTN5,
ZNF232, MIR4421, FAF1, RFC3, BLOC1S2, FKTN-AS1, RPL23AP82, IL17RD, KDM5D, ATP5IF1, NXT2, TBC1D8B, ENSG00000223398, AL138966.2, TMEM184C, PPP1R7, ZNF780A, CPN2, TRAPPC6A, C22orf46P, ATP13A1, R3HDM4, TUBB2A, TM2D3, AC006115.1
